# ZMYM2

Organism: Homo sapiens
Source: miEAA, NPInter precursor

microRNAs (4):
hsa-mir-196a-2, hsa-mir-216b, hsa-mir-421, hsa-mir-98
